Disease: adenomatoid tumor
Species: Homo sapiens
Database: Rat Genome Database disease ontology annotations
Description: A small, circumscribed, benign tumor of the genital tract, composed of small glandlike spaces lined by flattened or cuboidal mesothelium-like cells. (From Dorland, 27th ed)
Identifier: DOID:746
Synonyms: adenomatoid tumors; adenomatoid tumour; benign localised epithelial mesothelioma; benign localized epithelial mesothelioma
Parent terms: is a benign mesothelioma; is a adenoma
Evidence codes: IAGP association of genotype and phenotype

Genes annotated directly (1):
- TRAF7 (TNF receptor associated factor 7): IAGP PMID:29148537
